THTPA (Homo sapiens): relations recorded in curated interaction databases

THTPA interacts with ABCF2 (BioGRID) [PMID 33961781]; AFG2B (BioGRID) [PMID 33961781]; AQP12B (BioGRID) [PMID 33961781]; ARF6 (IntAct/BioGRID) [PMID 28514442]; ARMCX3 (BioGRID) [PMID 26186194]; ATP1A3 (BioGRID) [PMID 33961781]; AURKB (BioGRID) [PMID 33961781]; CCNF (BioGRID) [PMID 36114006]; CDC45 (BioGRID) [PMID 33961781]; CLPP (BioGRID) [PMID 32628020]; CLPX (IntAct/BioGRID) [PMID 26186194, 28514442, 33961781]; DHRS7B (BioGRID) [PMID 33961781]; DIMT1 (BioGRID) [PMID 26186194, 33961781]; DUSP2 (BioGRID) [PMID 27432908]; EYA3 (BioGRID) [PMID 27432908]; FBXL12 (BioGRID) [PMID 33961781]; GTPBP6 (BioGRID) [PMID 26186194, 33961781]; HNF4A (BIND) [PMID 14988562]; ICAM1 (BioGRID) [PMID 33961781]; ITIH3 (IntAct/BioGRID) [PMID 26186194, 28514442]; KDM5C (BioGRID) [PMID 22939629]; MALT1 (BioGRID) [PMID 33961781]; MAP4K1 (BioGRID) [PMID 32640226]; NPRL3 (BioGRID) [PMID 33961781]; OSBPL6 (BioGRID) [PMID 33961781].
THTPA interacts with PCBP3 (BioGRID) [PMID 33961781]; PHB1 (BioGRID) [PMID 27025967]; PLD6 (BioGRID) [PMID 35007762]; PLEKHA4 (BioGRID) [PMID 31091453]; POLD3 (BioGRID) [PMID 33961781]; PRNP (IntAct/BioGRID) [PMID 29791485]; PRPS1 (BioGRID) [PMID 33961781]; RBM15 (BioGRID) [PMID 33961781]; RHOBTB3 (BioGRID) [PMID 33961781]; RPP30 (BioGRID) [PMID 33961781]; RTL8C (IntAct/BioGRID) [PMID 28514442, 33961781]; SETX (BioGRID) [PMID 33961781]; SFXN2 (BioGRID) [PMID 33961781]; SFXN3 (BioGRID) [PMID 33961781]; SLC25A15 (BioGRID) [PMID 33961781]; SLC25A4 (BioGRID) [PMID 33961781]; SLC25A40 (BioGRID) [PMID 33961781]; SLC38A10 (BioGRID) [PMID 33961781]; SPG7 (BioGRID) [PMID 33961781]; SRPRA (BioGRID) [PMID 33961781]; STK11IP (BioGRID) [PMID 33961781]; TEX13B (BioGRID) [PMID 33961781]; TIMMDC1 (BioGRID) [PMID 33961781]; TLX3 (IntAct/BioGRID) [PMID 32296183]; TRIM67 (BioGRID) [PMID 36215168].
THTPA interacts with TRMT1L (BioGRID) [PMID 22939629]; TRMT2A (BioGRID) [PMID 33961781]; TTF2 (BioGRID) [PMID 33961781]; TUBA1A (BioGRID) [PMID 26186194, 33961781]; TUBA1C (BioGRID) [PMID 33961781]; UBA5 (BioGRID) [PMID 22939629]; USP5 (BioGRID) [PMID 22939629]; USP7 (BioGRID) [PMID 22939629]; VPS4A (BioGRID) [PMID 33961781]; WDR59 (BioGRID) [PMID 26186194, 33961781]; ZNF44 (BioGRID) [PMID 33961781]; ZNG1C (BioGRID) [PMID 33961781].